Organism: Homo sapiens
Source: Harmonizome dataset NURSA Protein-Protein Interactions
Set type: interacting protein
Association: protein-protein associations by co-occurrence of proteins in complexes recovered using IP-MS
Measurement: protein complex by immuno-precipitation followed by mass spectrometry

Genes (1):
DDX23

Gene set: SART1
squamous cell carcinoma antigen recognized by T cells. This gene encodes two proteins, the SART1(800) protein expressed in the nucleus of the majority of proliferating cells, and the SART1(259) protein expressed in the cytosol of epithelial cancers. The SART1(259) protein is translated by the mechanism of -1 frameshifting during posttranscriptional regulation; its full-length sequence is not published yet. The two encoded proteins are thought to be involved in the regulation of proliferation. Both proteins have tumor-rejection antigens. The SART1(259) protein possesses tumor epitopes capable of inducing HLA-A2402-restricted cytotoxic T lymphocytes in cancer patients. This SART1(259) antigen may be useful in specific immunotherapy for cancer patients and may serve as a paradigmatic tool for the diagnosis and treatment of patients with atopy. The SART1(259) protein is found to be essential for the recruitment of the tri-snRNP to the pre-spliceosome in the spliceosome assembly pathway. [provided by RefSeq, Jul 2008] (NCBI Entrez Gene Database, 9092)
Link: http://www.ncbi.nlm.nih.gov/gene/9092
